Organism: Mus musculus
Source: Enrichr library KOMP2 Mouse Phenotypes 2022
Set type: genes associated with a phenotype
Resource: https://www.mousephenotype.org/

Genes (113):
Abcg8, Actl6b, Adad2, Adgrd1, Anapc7, Bbof1, Bmpr1b, Brwd1, C1ql2, Cacna2d2, Camsap3, Ccnb1ip1, Ccnt2, Cdk4, Celsr1, Cfap206, Chdh, Chsy3, Clpp, Cntd1, Cpa2, Dctd, Dguok, Dnaja2, Dnd1,
Dnmt3l, Dpy19l1, Duox2, Dusp7, Ebf2, Efr3b, Egr1, Emx1, Erich2, Fbxo22, Fbxo24, Fbxo38, Fbxo43, Fkbp4, Fndc9, Frmd5, Gas2l2, Gatm, Gcgr, Gkn1, Gnl1, Hectd3, Helq, Il2rb, Il3,
Izumo1r, Jade1, Kash5, Kiss1r, Kpna2, Lep, Lepr, Lsm14b, Mbd1, Mcidas, Mlh3, Mmaa, Nadsyn1, Nemp1, Nhlh2, Pabpc1l, Pabpn1l, Padi6, Pah, Parp12, Pdp1, Pfkfb4, Pkd1l2, Plcb1, Poc1a,
Prdm14, Ptger2, Rbpms2, Rdx, Reln, Resf1, Rfx8, Rgs22, Rspo1, S1pr3, Scube1, Setd6, Sik3, Skp2, Spata16, Spata22, Spidr, Stag3, Sting1, Sun1, Syce1, Syce2, Tacr3, Tbccd1, Tmc7,
Tmco1, Tmem248, Topors, Trappc2l, Trim37, Trip13, Ube2a, Ube2j2, Uhrf2, Usp15, Wsb2, Zrsr2, Zscan21

Gene list: Female Infertility (MP:0001926)
